# mitochondrial protein catabolic process (GO:0035694)

Organism: Drosophila melanogaster
Source: FlyEnrichr library GO Biological Process GeneRIF Predicted zscore
Set type: genes predicted for the term from their co-expression with genes already linked to it

Genes (38):
- Nep3 (Neprilysin 3)
- Thor (thor)
- IscU (Iron-sulfur cluster assembly enzyme)
- Irk2 (Inwardly rectifying potassium channel 2)
- stmA (stambha A)
- Eno (Enolase)
- Sesn (Sestrin)
- drpr (draper)
- Lpin (Lipin)
- Hsp70Bc (Heat shock protein 70 Bc)
- Nep1 (Neprilysin 1)
- LpR1 (Lipophorin receptor 1)
- Gpdh1 (Glycerol-3-phosphate dehydrogenase 1)
- gzl (godzilla E3 ubiquitin protein ligase)
- AstC-R2 (Allatostatin C receptor 2)
- Efr (ER GDP-fucose transporter)
- SLC22A (SLC22A family member)
- PGRP-LC (Peptidoglycan recognition protein LC)
- Vha13 (Vacuolar H[+] ATPase 13kD subunit)
- Esyt2 (Extended synaptotagmin-like protein 2)
- eas (easily shocked)
- nec (necrotic)
- tau (tau)
- Oda (Ornithine decarboxylase antizyme)
- Amph (Amphiphysin)
- speck (speck)
- Rim2 (Replication in mitochondria 2)
- Idgf2 (Imaginal disc growth factor 2)
- Acsl (Acyl-CoA synthetase long-chain)
- HDAC6 (Histone deacetylase 6)
- mxt (mextli)
- Irk1 (Inwardly rectifying potassium channel 1)
- Syt4 (Synaptotagmin 4)
- WASp (WASp)
- Nha2 (Na[+]/H[+] hydrogen antiporter 2)
- betaTub97EF (beta-Tubulin at 97EF)
- cry (cryptochrome)
- Atg1 (Autophagy-related 1)
